# BAT3 complex

Organism: Canis lupus familiaris
Source: Gene Ontology annotations
Aspect: cellular component
Evidence codes: IBA biological aspect of ancestor; IEA electronic annotation

A protein complex found in mammals that transfers tail-anchored (TA) proteins from SGTA to GET3 (ASNA1/TRC4) for targeting to the endoplasmic reticulum membrane. Also chaperones polypeptides from the endoplasmic reticulum retrotranslocation machinery to the proteasome, maintaining the solubility of substrates to improve ER-associated protein degradation (ERAD). Consists of BAG6 (BAT3) and its cofactors GET4 (TRC35) and UBL4A.

Genes annotated directly (3):
- BAG6 (BAG cochaperone 6): part of, IBA; IEA
- GET4 (guided entry of tail-anchored proteins factor 4): part of, IBA; IEA
- UBL4A (ubiquitin like 4A): part of, IBA; IEA

Identifier: GO:0071818
Synonyms: Bag6 complex; BAG6-UBL4A-TRC35 complex
Parent terms: is a ER membrane insertion complex
